# Stage 0 Breast Carcinoma

Organism: Homo sapiens
Source: Enrichr library DisGeNET
Set type: genes associated with a disease
Resource: https://www.disgenet.org

Genes (14):
- ERBB2 (erb-b2 receptor tyrosine kinase 2)
- SSR1 (signal sequence receptor subunit 1)
- FGFR2 (fibroblast growth factor receptor 2)
- MIB1 (MIB E3 ubiquitin protein ligase 1)
- BRCA2 (BRCA2 DNA repair associated)
- TP53 (tumor protein p53)
- CXCL10 (C-X-C motif chemokine ligand 10)
- VEGFA (vascular endothelial growth factor A)
- EGFR (epidermal growth factor receptor)
- TOX3 (TOX high mobility group box family member 3)
- CDKN2B-AS1 (CDKN2B and CDKN2A antisense cis and trans regulatory RNA 1)
- BRCA1 (BRCA1 DNA repair associated)
- CXCR3 (C-X-C motif chemokine receptor 3)
- MKI67 (marker of proliferation Ki-67)
